Organism: Homo sapiens
Source: miEAA, NPInter mature

microRNAs (1):
- hsa-miR-324-3p

microRNA set: TMEM129
